FOXD4L4
Homo sapiens, miEAA, miRTarBase mature

microRNAs (3):
- hsa-miR-31-5p
- hsa-miR-605-3p
- hsa-miR-6786-3p
